Aortic valve stenosis
Homo sapiens, Enrichr library Rare Diseases AutoRIF Gene Lists

Set type: genes associated with a disease
Resource: https://amp.pharm.mssm.edu/geneshot/

Genes (113):
- MSC (musculin)
- MAK (male germ cell associated kinase)
- POLE (DNA polymerase epsilon, catalytic subunit)
- ACTC1 (actin alpha cardiac muscle 1)
- VWF (von Willebrand factor)
- TLR4 (toll like receptor 4)
- TPM3 (tropomyosin 3)
- CA2 (carbonic anhydrase 2)
- ANG (angiogenin)
- MARCO (macrophage receptor with collagenous structure)
- MYL2 (myosin light chain 2)
- LPA (lipoprotein(a))
- NOTCH1 (notch receptor 1)
- TNFRSF11B (TNF receptor superfamily member 11b)
- HRAS (HRas proto-oncogene, GTPase)
- SPP1 (secreted phosphoprotein 1)
- TF (transferrin)
- TG (thyroglobulin)
- RYR1 (ryanodine receptor 1)
- ATM (ATM serine/threonine kinase)
- CFD (complement factor D)
- LDLR (low density lipoprotein receptor)
- RHO (rhodopsin)
- TTN (titin)
- GAL (galanin and GMAP prepropeptide)
- PCSK9 (proprotein convertase subtilisin/kexin type 9)
- GAN (gigaxonin)
- NMS (neuromedin S)
- SMAD3 (SMAD family member 3)
- APOB (apolipoprotein B)
- PTS (6-pyruvoyltetrahydropterin synthase)
- LMNA (lamin A/C)
- LAMP2 (lysosome associated membrane protein 2)
- CCS (copper chaperone for superoxide dismutase)
- GAA (alpha glucosidase)
- PTPN11 (protein tyrosine phosphatase non-receptor type 11)
- POR (cytochrome p450 oxidoreductase)
- RAF1 (Raf-1 proto-oncogene, serine/threonine kinase)
- BAX (BCL2 associated X, apoptosis regulator)
- SCAI (suppressor of cancer cell invasion)
- RUNX2 (RUNX family transcription factor 2)
- MYH7 (myosin heavy chain 7)
- RYR2 (ryanodine receptor 2)
- BCR (BCR activator of RhoGEF and GTPase)
- IL6 (interleukin 6)
- KIT (KIT proto-oncogene, receptor tyrosine kinase)
- TNF (tumor necrosis factor)
- LGALS3 (galectin 3)
- TNC (tenascin C)
- GTF2I (general transcription factor IIi)
- MYL3 (myosin light chain 3)
- TTR (transthyretin)
- ERAS (ES cell expressed Ras)
- POLI (DNA polymerase iota)
- MYC (MYC proto-oncogene, bHLH transcription factor)
- ARC (activity regulated cytoskeleton associated protein)
- RYR3 (ryanodine receptor 3)
- C3 (complement C3)
- ELN (elastin)
- CAD (carbamoyl-phosphate synthetase 2, aspartate transcarbamylase, and dihydroorotase)
- RAN (RAN, member RAS oncogene family)
- CRP (C-reactive protein)
- CIC (capicua transcriptional repressor)
- KY (kyphoscoliosis peptidase)
- PTH (parathyroid hormone)
- HP (haptoglobin)
- MYH6 (myosin heavy chain 6)
- SOX9 (SRY-box transcription factor 9)
- PDF (peptide deformylase, mitochondrial)
- VIP (vasoactive intestinal peptide)
- NAV1 (neuron navigator 1)
- BMP2 (bone morphogenetic protein 2)
- GLS (glutaminase)
- SMAD2 (SMAD family member 2)
- TPM1 (tropomyosin 1)
- MMP9 (matrix metallopeptidase 9)
- PVR (PVR cell adhesion molecule)
- LOX (lysyl oxidase)
- LIMK1 (LIM domain kinase 1)
- MYBPC3 (myosin binding protein C3)
- EGFR (epidermal growth factor receptor)
- COIL (coilin)
- MGP (matrix Gla protein)
- REN (renin)
- SCD (stearoyl-CoA desaturase)
- LARS1 (leucyl-tRNA synthetase 1)
- MSN (moesin)
- CD14 (CD14 molecule)
- SCN5A (sodium voltage-gated channel alpha subunit 5)
- STS (steroid sulfatase)
- RHD (Rh blood group D antigen)
- ASL (argininosuccinate lyase)
- CD68 (CD68 molecule)
- MPI (mannose phosphate isomerase)
- GLA (galactosidase alpha)
- DSE (dermatan sulfate epimerase)
- FAU (FAU ubiquitin like and ribosomal protein S30 fusion)
- HMGB1 (high mobility group box 1)
- FH (fumarate hydratase)
- CACNA1C (calcium voltage-gated channel subunit alpha1 C)
- APOE (apolipoprotein E)
- MPG (N-methylpurine DNA glycosylase)
- SRI (sorcin)
- TGFB1 (transforming growth factor beta 1)
- CD34 (CD34 molecule)
- ACE (angiotensin I converting enzyme)
- IL33R (interleukin 33 receptor)
- PRKAG2 (protein kinase AMP-activated non-catalytic subunit gamma 2)
- BAD (BCL2 associated agonist of cell death)
- TNNT2 (troponin T2, cardiac type)
- TNNI3 (troponin I3, cardiac type)
- TNNC1 (troponin C1, slow skeletal and cardiac type)
- AGA (aspartylglucosaminidase)
